# Long-projecting GABAergic Cell Brain Mouse

Organism: Mus musculus
Source: Enrichr library CellMarker 2024
Set type: marker genes of a cell type
Resource: http://bio-bigdata.hrbmu.edu.cn/CellMarker/

Genes (56):
Sc5d Opn3 Pnma3 Arhgdig Slc5a7 St6galnac2 Egfl7 Oxtr Arhgef15 Col11a1 Tent5a Prcd S100a10 Htr1a Kcnmb4 Rasgef1b Arid4a Phf24 Carhsp1 Chodl Nnat Slc7a3 Nos1 Ntn1 Ndst4
Ptpru Tspan17 Sfrp1 Cnih3 Hey1 Slc5a5 Gabra2 Wwc1 B2m Gabrg1 Prex1 Cort Bace2 Wnt2 Sst Clic1 Ndrg1 Ass1 Patl2 Nptx1 Arl4a Tppp3 Ctxn2 Sv2b Mcub
Fndc1 Dpy19l1 Ptn Gpr88 Pou3f2 Adgrg6
